Organism: Mus musculus
Source: singleCellBase
Tissue: Blood

Markers, PMID 33054971 (4):
- Ncam2 (neural cell adhesion molecule 2)
- Shh (sonic hedgehog signaling molecule)
- Zeb1 (zinc finger E-box binding homeobox 1)
- Zeb2 (zinc finger E-box binding homeobox 2)

Cell type: Neural cells, Blood
Subtypes: Neural differentiation
Papers: GATA6 mutations in hiPSCs inform mechanisms for maldevelopment of the heart, pancreas, and diaphragm
